regulation of receptor-mediated endocytosis
Homo sapiens, Harmonizome dataset GO Biological Process Annotations 2025

Any process that modulates the frequency, rate or extent of receptor mediated endocytosis, the uptake of external materials by cells, utilizing receptors to ensure specificity of transport. (Gene Ontology, GO_0048259)

Link: http://amigo.geneontology.org/amigo/term/GO:0048259
Set type: biological process
Association: gene-biological process associations from curated gene annotations
Measurement: association by literature curation

Genes (43):
- AAK1 (AP2 associated kinase 1)
- ADIPOQ (adiponectin, C1Q and collagen domain containing)
- APOA5 (apolipoprotein A5)
- APOC1 (apolipoprotein C1)
- APOC2 (apolipoprotein C2)
- APOC3 (apolipoprotein C3)
- ARAP1 (ArfGAP with RhoGAP domain, ankyrin repeat and PH domain 1)
- ARF1 (ARF GTPase 1)
- ARF6 (ARF GTPase 6)
- B2M (beta-2-microglobulin)
- BICD1 (BICD cargo adaptor 1)
- BMP2K (BMP2 inducible kinase)
- C3 (complement C3)
- CBL (Cbl proto-oncogene)
- CCDC32 (coiled-coil domain containing 32)
- CCL19 (C-C motif chemokine ligand 19)
- CCL21 (C-C motif chemokine ligand 21)
- CLU (clusterin)
- DKK1 (dickkopf Wnt signaling pathway inhibitor 1)
- FLOT1 (flotillin 1)
- HFE (homeostatic iron regulator)
- HIP1 (huntingtin interacting protein 1)
- HIP1R (huntingtin interacting protein 1 related)
- HNRNPK (heterogeneous nuclear ribonucleoprotein K)
- IL4 (interleukin 4)
- LDLRAP1 (low density lipoprotein receptor adaptor protein 1)
- LRPAP1 (LDL receptor related protein associated protein 1)
- MKLN1 (muskelin 1)
- PICALM (phosphatidylinositol binding clathrin assembly protein)
- PIK3CB (phosphatidylinositol-4,5-bisphosphate 3-kinase catalytic subunit beta)
- PPT1 (palmitoyl-protein thioesterase 1)
- PROM2 (prominin 2)
- RAB21 (RAB21, member RAS oncogene family)
- RNASE1 (ribonuclease A family member 1, pancreatic)
- RSPO1 (R-spondin 1)
- SERPINE1 (serpin family E member 1)
- SGIP1 (SH3GL interacting endocytic adaptor 1)
- SMAP1 (small ArfGAP 1)
- SNAP91 (synaptosome associated protein 91)
- TF (transferrin)
- TNK2 (tyrosine kinase non receptor 2)
- USH1G (USH1 protein network component sans)
- VTN (vitronectin)
